Organism: Homo sapiens
Source: miEAA, miRWalk GO mature

microRNAs (78):
- hsa-let-7a-5p
- hsa-let-7b-5p
- hsa-let-7c-5p
- hsa-let-7g-5p
- hsa-miR-101-3p
- hsa-miR-103a-3p
- hsa-miR-106b-3p
- hsa-miR-107
- hsa-miR-10a-5p
- hsa-miR-10b-5p
- hsa-miR-1180-3p
- hsa-miR-122-5p
- hsa-miR-1226-3p
- hsa-miR-124-3p
- hsa-miR-126-3p
- hsa-miR-1260b
- hsa-miR-128-3p
- hsa-miR-130b-3p
- hsa-miR-132-3p
- hsa-miR-133a-3p
- hsa-miR-143-3p
- hsa-miR-148b-3p
- hsa-miR-153-3p
- hsa-miR-155-5p
- hsa-miR-15a-5p
- hsa-miR-16-5p
- hsa-miR-17-5p
- hsa-miR-181a-5p
- hsa-miR-181b-5p
- hsa-miR-181c-5p
- hsa-miR-181d-5p
- hsa-miR-182-5p
- hsa-miR-183-5p
- hsa-miR-186-5p
- hsa-miR-18a-5p
- hsa-miR-192-5p
- hsa-miR-193b-3p
- hsa-miR-193b-5p
- hsa-miR-196a-5p
- hsa-miR-19a-3p
- hsa-miR-19b-3p
- hsa-miR-204-5p
- hsa-miR-20a-5p
- hsa-miR-21-5p
- hsa-miR-210-3p
- hsa-miR-215-5p
- hsa-miR-218-5p
- hsa-miR-22-3p
- hsa-miR-223-3p
- hsa-miR-23b-3p
- hsa-miR-26a-5p
- hsa-miR-26b-5p
- hsa-miR-27a-3p
- hsa-miR-29a-3p
- hsa-miR-29b-3p
- hsa-miR-29c-3p
- hsa-miR-302b-3p
- hsa-miR-32-5p
- hsa-miR-320a-3p
- hsa-miR-324-5p
- hsa-miR-335-5p
- hsa-miR-34a-5p
- hsa-miR-361-5p
- hsa-miR-372-3p
- hsa-miR-425-5p
- hsa-miR-484
- hsa-miR-562
- hsa-miR-590-5p
- hsa-miR-615-3p
- hsa-miR-625-5p
- hsa-miR-7-5p
- hsa-miR-744-5p
- hsa-miR-9-5p
- hsa-miR-92a-3p
- hsa-miR-93-3p
- hsa-miR-93-5p
- hsa-miR-96-5p
- hsa-miR-98-5p

microRNA set: GO0001568 blood vessel development
